Organism: Mus musculus
Source: miEAA, GO Annotations indirect mature

microRNAs (151):
mmu-miR-329-3p, mmu-miR-466o-3p, mmu-miR-494-3p, mmu-miR-344-3p, mmu-miR-1195, mmu-let-7g-5p, mmu-miR-338-5p, mmu-miR-877-5p, mmu-miR-339-5p, mmu-miR-466p-3p, mmu-miR-878-5p, mmu-miR-1946a, mmu-miR-5125, mmu-miR-466d-5p, mmu-miR-16-5p, mmu-miR-23b-3p, mmu-miR-93-5p, mmu-miR-223-3p, mmu-miR-466i-3p, mmu-miR-344c-3p, mmu-miR-124-3p, mmu-miR-362-5p, mmu-miR-150-5p, mmu-miR-669n, mmu-miR-539-3p,
mmu-miR-302d-3p, mmu-miR-130b-3p, mmu-miR-654-3p, mmu-miR-709, mmu-let-7a-5p, mmu-miR-3064-5p, mmu-miR-466a-3p, mmu-miR-139-5p, mmu-miR-181b-5p, mmu-miR-297b-3p, mmu-miR-3098-3p, mmu-miR-325-3p, mmu-miR-362-3p, mmu-miR-20b-5p, mmu-miR-129-1-3p, mmu-miR-758-3p, mmu-miR-683, mmu-miR-1896, mmu-miR-296-3p, mmu-miR-340-5p, mmu-miR-291a-3p, mmu-miR-125a-5p, mmu-miR-10a-5p, mmu-miR-27a-3p, mmu-miR-1961,
mmu-miR-29b-3p, mmu-miR-692, mmu-miR-466l-5p, mmu-miR-1903, mmu-miR-501-3p, mmu-miR-3085-3p, mmu-miR-499-5p, mmu-miR-669m-3p, mmu-let-7f-5p, mmu-miR-146a-5p, mmu-miR-465a-5p, mmu-miR-129-5p, mmu-miR-1192, mmu-miR-665-3p, mmu-miR-466c-3p, mmu-miR-5126, mmu-miR-302a-3p, mmu-miR-425-5p, mmu-miR-125b-5p, mmu-miR-742-3p, mmu-miR-433-3p, mmu-miR-24-3p, mmu-miR-23a-3p, mmu-miR-467g, mmu-miR-465c-5p,
mmu-miR-295-3p, mmu-miR-467f, mmu-miR-3110-5p, mmu-let-7b-5p, mmu-let-7c-5p, mmu-miR-876-5p, mmu-miR-465b-5p, mmu-miR-106a-5p, mmu-miR-381-3p, mmu-let-7d-5p, mmu-miR-342-3p, mmu-miR-466d-3p, mmu-let-7e-5p, mmu-miR-129-2-3p, mmu-miR-105, mmu-miR-29b-2-5p, mmu-miR-298-5p, mmu-miR-5127, mmu-miR-149-5p, mmu-miR-466l-3p, mmu-miR-466e-3p, mmu-miR-98-5p, mmu-miR-106b-5p, mmu-miR-466n-3p, mmu-miR-1971,
mmu-miR-1981-5p, mmu-miR-377-3p, mmu-miR-3089-5p, mmu-miR-9-5p, mmu-miR-706, mmu-miR-495-3p, mmu-miR-1188-5p, mmu-miR-669f-3p, mmu-miR-346-5p, mmu-miR-30e-5p, mmu-miR-351-5p, mmu-miR-17-5p, mmu-miR-466m-3p, mmu-miR-10b-5p, mmu-miR-466b-3p, mmu-miR-466k, mmu-miR-669c-3p, mmu-miR-467a-5p, mmu-miR-126a-3p, mmu-miR-541-5p, mmu-miR-294-3p, mmu-miR-137-3p, mmu-miR-3071-5p, mmu-miR-3103-3p, mmu-miR-1199-5p,
mmu-miR-19a-3p, mmu-miR-20a-5p, mmu-let-7i-5p, mmu-miR-122-5p, mmu-miR-804, mmu-miR-17-3p, mmu-miR-302b-3p, mmu-miR-126a-5p, mmu-miR-1927, mmu-miR-3102-5p, mmu-miR-15a-5p, mmu-miR-26a-5p, mmu-miR-5135, mmu-miR-466i-5p, mmu-miR-301b-3p, mmu-miR-3082-5p, mmu-miR-546, mmu-miR-205-5p, mmu-miR-466f-3p, mmu-miR-1941-5p, mmu-miR-466q, mmu-miR-1b-5p, mmu-miR-590-3p, mmu-miR-500-3p, mmu-miR-155-5p,
mmu-miR-759

microRNA set: positive regulation of protein-containing complex assembly (GO:0031334)
